Atrioventricular canal cell, Heart
Homo sapiens, CellMarker 2.0

Papers: Sequential Defects in Cardiac Lineage Commitment and Maturation Cause Hypoplastic Left Heart Syndrome. Circulation 2021 (PMID 34694888)
Tissue: Heart
Condition: normal

Marker genes (4):
- MEIS1 (Meis homeobox 1): experiment (PMID 34694888)
- ISL1 (ISL LIM homeobox 1): experiment (PMID 34694888)
- JUN (Jun proto-oncogene, AP-1 transcription factor subunit): experiment (PMID 34694888)
- TGFB2 (transforming growth factor beta 2): experiment (PMID 34694888)
